# 15474998-tableS1a

Organism: Mus musculus
Source: Enrichr library GeneSigDB
Set type: gene signatures transcribed from tables of published papers
Resource: https://pubmed.ncbi.nlm.nih.gov/22110038/

Genes (559):
Wfdc21 Card19 Gucd1 Dipk2a Slirp Qng1 2810025M15Rik Swi5 5031439G07Rik Plgrkt Tmem230 Abca1 Abcc1 Abcc3 Abce1 AC102575.2 AC118232.4 AC121113.2 AC122291.2 AC154849.1 AC158402.1 AC158787.2 AC159277.2 AC160411.1 AC161807.1
Acaa2 Aco2 Adgre5 Adss1 ADSS Ahnak AI314180 Aifm1 Akr1b8 AL596382.1 Alas1 Aldh2 Aldh7a1 Ankrd28 Anpep Anxa2 Anxa5 Ap1b1 Ap2a2 Ap2m1 App Arf4 Arhgap45 Arhgap9 Arhgdia
Arhgef1 Arhgef7 Atf4 Atp1a1 Atp2a3 Atp5f1a Atp5if1 Atp5mk Atp6v0a1 Atp6v0e Atp6v1b2 Atp6v1h Atxn10 Basp1 Bcap29 Bcap31 Bcl2l11 Bcl6 Blnk Steep1 Prr14l Calm1 Capg Capn1 Capns1
Capzb Casp2 Ccdc12 Ccl2 Ccl3 Ccl4 Ccl8 Ccn3 Ccnd1 Ccrl2 Cct3 Cd164 Cd276 Cd28 Cd37 Cd48 Cd5l Cd68 Cd74 Cd79a Cd81 Cd93 Cdk1 Cdc34 Cdc42ep4
Cdkn1a Cdt1 Ceacam2 Cebpa Cela1 Cenpb Cetn3 Cfl1 Chchd10 Chchd7 Chrac1 Cisd1 Cish Cited2 Clcn3 Clec4d Clta Cltc Cmtm7 Cnn2 Cnpy2 Col18a1 Commd1 Commd6 Coro1a
Coro1c Cox6c Cox7a2 Cox7b Cox7c Cpt1a Cr1l Creg1 Crip1 Crk Crtap AIM1 Csf1 Csf2ra Csf3r Csprs Cstb CT010467.3 CT030728.1 CT030728.6 Ctbp1 Ctdsp2 Ctsh Ctsk Cttn
Cul2 Cyb5r1 Cybb Cyfip1 Cytip Dab2 Dap Dazap2 Dck Ddah2 Dhrs3 Diaph1 Dnase1l1 Dock2 Dusp6 Dynlt1c Ebi3 Eepd1 Elob Elovl5 Emc8 Emp3 Eng Esyt1 Ezr
F10 F7 Fabp5 Fam107b Fam20c Fcgr1 Fcgr2b Fcna Fdps Fgfr1 Fgr Fkbp11 Flnb Fh1 Foxp1 Fth1 Fxyd5 Gaa Gadd45a Gadd45b Gas6 Gclm Gdf3 Gdpd3 Ggta1 Gipc1
Glb1 Glipr2 Glrx Glrx3 Gltp Glud1 Gm10091 Gnb2 Gngt2 Gpsm3 Grk6 Grn Gsn Guca1a H1f2 H2-Aa H2-Ab1 H2-DMa H2-DMb1 H2-Eb1 H2-K1 H2-L H2-Q2 H2-Q7 H2-T10
H2bc4 Hbegf Hck Hcls1 Herpud1 Hipk2 H3c14 Hk2 Hlx Hmgcs1 Hmox1 Hnrnpd Hopx Hsbp1 Hspa5 Hspa9-ps1 Hspe1 Icam1 Icam2 Id3 Ier3 Ifitm3 Ifitm6 Igf1 Igfbp4
Igsf8 Il10rb Il17ra Il4ra Il6st Ino80c Ino80e Ipo5 Iqgap1 Irf1 Irf5 Irf7 Irf9 Isyna1 Itgam Itgb2 Itgb5 Itgb7 Itm2c Ivd Ivns1abp Jpt1 Jup Kcnab2 Kcnn4
Klf10 Klf13 Klf3 Klk8 Kras Lamp2 Large1 Lasp1 Lat2 Lbr Lgals1 Pirb Lilrb4a Litaf Lmo2 Lpl Lrp1 Lrp10 Lrpap1 Lsp1 Lta4h Ltb4r1 Ltc4s Ly6e Ly86
Maf Mafb Maged1 Mapkapk2 Marcks Mcl1 Mdh2 Mfge8 Mfng Mgll Mgst3 Mknk2 Mmp12 Mmp9 Mnt Mob1a Mpeg1 Mrpl28 Mrpl41 Mrpl53 Msn Msr1 Msrb1 Mt3 Myadm
Myh9 Nav1 Nbr1 Ncf1 Ncf4 Ncor2 Ndufa13 Ndufa2 Ndufa3 Ndufa7 Ndufab1 Ndufb5 Ndufb8 Ndufc1 Ndufs1 Ndufs5 Ndufv3 Necap1 Nek6 Nfic Nfix Nfkbia Ninj1 Nisch Nlrx1
Nme4 Npdc1 Nt5dc2 Nudcd2 Nudt9 P2rx1 P4ha1 Padi4 Palm Pcyox1 Pdlim1 Pdxk Pfkl Pgk1 Pgm2 Pgrmc1 Phlda3 Gpi1 Lilra6 Pkdcc Pkp2 Pkp4 Plau Plaur Plcg2
Plekho1 Plin2 Plod3 Plp2 Pls3 Polr2g Ppp2r5c Prdx1 Prdx3 Prkacb Prkcb Prkcd Prnp Prr13 Psap Psen1 Psmb8 Psmb9 Psmd1 Ptafr Ptgis Ptgs1 Ptpn1 Ptpn6 Ptpn9
Ptpro Ptprs Ptrh1 Qki Rab11b Rab31 Rab34 Rasa3 Rasa4 Rassf1 Rassf5 Rbm39 Rdh11 Rela Rgs19 Rhoa Rhoc Rnase4 Rnaset2a Rnf181 Rnh1 Romo1 RP23-148P12.3 RP23-152G20.2 RP23-286C19.2
RP23-346N8.2 RP23-460M19.1 RP23-465K20.3 RP24-188M1.3 RP24-425F2.2 RP24-92L16.2 Rpp21 Rps15a Rps6ka1 Rps6ka2 Rras Rufy1 S100a1 S100a10 S100a4 S100a6 Saa3 Saraf Sash1 Scarb2 Scd2 Selplg Sema4a Septin14 Septin7
Serp1 Sertad1 Sesn1 Sgce Sgk1 Sh3bp2 Sh3gl1 Shisa5 Sigmar1 Skap2 Slc11a1 Slc25a25 Slc25a39 Slc25a4 Slc31a1 Slc35e4 Slc38a2 Slc61a1 Slc7a7 Slpi Smad1 Smad2 Snora3 SNORD14 Snord34
Snx12 Snx14 Snx2 Snx5 Snx6 Sp100 Spats2 Speg Sptan1 Spns1 Srgn Srp14 Ssbp1 St3gal4 St6gal1 Stab1 Stat6 Stk10 Stom Stx3 Stx4a Sugt1 Surf1 Syk Tagln2
Tapbp Tbc1d1 Tbc1d20 Tceal9 Tcf25 Tcn2 Tfdp1 Tfrc Tgfbi Tgoln1 Timm17a Timm8b Tln1 Tm2d2 Tmed10 Tmed3 Tmem106c Tmem14c Tmem50b Tmsb4x Tmx2 Tnfrsf1b Tnfsf12 Tnip1 Tpm1
Tpm4 Trim25 Tsku Tubb5 Twf2 Twsg1 Txndc12 Txnip Uba3 Ubald2 Ube4a Ubxn1 Unc119 Uqcr10 Uqcrc2 Uqcrh Use1 Usp4 Vamp4 Vps35 Vti1b Wbp2 Wnk1 Xist Xpr1
Yipf5 Ywhaz Zdhhc14 Zfp36l2 Zmat3 Znrd2 Zranb2 Zwint

Study: PMID:15474998
